# neural plate

Organism: Homo sapiens
Source: Harmonizome dataset TISSUES Text-mining Tissue Protein Expression Evidence Scores
Set type: tissue
Association: protein-tissue associations from automated text-mining of biomedical literature
Measurement: association by text-mining

The thickened dorsal plate of ectoderm that differentiates into the neural tube and neural crest; Ectoderm on the dorsal surface of the early vertebrate embryo that gives rise to the cells (neurons and glia) of the nervous system. (BRENDA Tissue and Enzyme Source Ontology, BTO_0001765)

Genes (1412):
OTX2, CHRD, MNX1, SOX3, OTX1, SHH, NOG, SIX3, PAX6, SOX1, BMP4, FGF8, GBX2, ZIC1, FOXD3, ZIC2, SOX2, MSX1, WNT8B, ZIC3, HOXB1, PAX3, FOXD4, NOTCH1, FGF1,
HESX1, DLX3, EN2, WNT1, SIX1, FOXD4L1, WNT3A, GMNN, DLX5, IRX6, PAX2, EYA1, FOXG1, FGF3, SHROOM3, FEZF2, SHISA2, OLFM1, ZCCHC8, FEZF1, TBX6, PAX7, SIX4, EMX1, EMX2,
LHX2, GBX1, AMER2, GLI3, ISL1, SOX9, TSLIG2, ZIC5, GLI1, NEUROG1, FOXI2, FOXI1, FAM3B, KCTD15, NEUROD1, IRX3, DKK1, NKX2-2, SOX6, DBX2, SOX10, EYA2, SIX6, SP5, NKX2-1,
NES, HOXA3, EN1, FST, MEX3B, NUAK2, NANOG, TFAP2A, FGF4, HOXA1, HMX3, SPRY3, GSX2, CYP26A1, FRZB, ELAPOR2, CELSR1, MEIS3, GSX1, DAAM1, FOXM1, SOX17, HOXB4, PTCH1, IRX2,
CDX4, HOMEZ, SCUBE2, LYPD6, SLC39A12, FGFR1, FZD1, AHNAK, FOXRED1, PRICKLE2, B3GAT1, SGPL1, ZEB2, ELAPOR1, RSRC2, TBX3, WBP11, CMC4, HOXA2, DLX1, HOXB9, ZIC4, MECOM, NCAM1, FGF2,
SOX15, KLF10, NKX6-2, NEO1, IKBKG, LCN1, TGFB1, ELAVL4, DLL1, FGFR2, HOXD8, ALDH1A2, SMAD5, LEF1, CACNG4, CDH2, SMAD2, IRX4, MYOD1, RDH10, FOXJ3, BMP7, DMBX1, HES6, TFAP2E,
NUAK1, CELSR2, VGLL1, VGLL4, ZMIZ1, ELAVL2, SIM2, GFAP, FOXE3, TEAD1, SRSF10, FOXP2, TAF3, KDM7A, MSX2, GLI2, WNT4, SFRP2, WNT6, MPHOSPH9, SOX13, WNT11, INTS1, SOX11, HES4,
TFAP2B, TRAT1, IRX1, BMP2, TAF6, FN1, PRTG, TBX2, MARCKSL1, LPAR6, EZH1, LEFTY1, SPTSSB, TACC3, CENPW, FJX1, RAX, SPON1, PCDH11Y, PIAS2, TFAP2C, KMT5B, PCDH11X, SMAD6, LEFTY2,
SUFU, ID3, GATA2, HNF4A, ZNF503, LGR4, WNT5A, LRIG3, WNT7B, EXOC6, DUSP6, NUMBL, DAZAP2, GTF2H5, PCDH19, SCUBE3, CMC2, BARHL2, TBX19, DHRS3, PRMT8, FZD9, SNAI3, FOXH1, PAX4,
GDF6, ASTL, ENO2, NR6A1, SFRP1, SNTG1, ACVR1B, VANGL2, FOXK2, HMX2, RBMXL1, LHX3, LGALS4, FGFR3, CCNB3, MAB21L1, NKX1-1, DAAM2, WNT5B, TLE2, HOXA4, ST8SIA1, ESCO2, PAX8, TPBG,
EIF4A3, MDK, SFRP5, POU3F1, ANKRD6, CNBP, FAT3, LHX1, LRRN1, TBXT, LRP6, SKI, ETS1, SMURF1, GPR139, POU5F1B, CDC42, MAB21L2, NEUROG3, RIC8A, FLRT3, RBMX, CDH1, RGMA, AMOTL1,
FOXB1, PARP3, SIM1, NUMB, LMX1A, RHOB, RET, OLIG2, CELSR3, PQBP1, MMP21, UFD1, DNASE2B, CRABP1, HOXC5, CNTLN, KIAA0586, FOXK1, FGF9, HMX1, BARHL1, LIN7C, CYP26C1, OLIG3, GATA3,
SNW1, ELK3, AXIN2, SEMA6D, EPHA7, CER1, HOXB3, H1-4, EWSR1, HIRA, PITX2, AQR, TH, AXIN1, WNT2B, SCUBE1, KIF5C, TYR, SALL1, NECTIN1, TET2, IRX5, POU5F1, FOXC1, RAB23,
DES, OTP, NTN1, FOXJ1, IQGAP2, FOXA2, PYGO2, EIF4A2, NKD2, POU4F2, ZBTB17, RNASEH1, IYD, PRICKLE1, ELAVL3, CHURC1, MST1, SMARCA1, FOXJ2, CHD3, BAALC, NEFM, LGR6, CRIM1, CELF2,
HOXD1, VAX1, GFRA2, FAT2, SDC2, REL, DBX1, DPPA3, PAX1, NEUROG2, ITGA6, MEIS1, HNF1B, HSD11B2, NKD1, WNT10A, REST, FGF5, TRIM15, TRIM10, DACT1, BSX, SMARCA4, TBX15, LHX5,
SMARCA2, CHRDL1, NID1, HOXC13, BMP3, STT3A, CDX1, GATA4, FAT4, TRIM26, SCRIB, VSX2, TLE3, HOXC4, DVL1, GDNF, MITF, SETD7, SST, RARB, ZEB1, QRSL1, MYF5, RAB40AL, SMO,
INSM1, AMOT, IHH, MEIS2, ETS2, FERD3L, ROBO2, MYH4, WNT2, GPC4, EOMES, TAF1L, NODAL, ASCL1, EBF2, MYL12A, H1-3, UBE2I, ARX, PAX5, OFD1, KITLG, MBTPS2, SCG3, NR2E1,
EIF6, TBX5, EFNB1, RS1, BMPER, ROBO1, GDF3, KDM5C, TJP1, ZKSCAN7, C1QA, HOXB5, PRKCZ, HOXD3, NGF, CBX3, TLE4, WNT16, CDH7, HOXD4, TP53, H1-2, CHGA, AZU1, TEAD2,
RERE, SOX8, SYP, PHOX2A, POU3F3, FOXD2, TRAF4, EPHB3, CDH19, PLXNA2, GLB1, SEMA3A, CNTN2, POU4F1, DCT, NTF3, CITED2, PAX9, LMX1B, NRCAM, FLI1, PCCA, ROBO3, HOXB2, CFLAR,
EDNRB, AFP, SPON2, NRP2, COL2A1, TAL2, EFNB3, CDH6, PITX3, HAND2, HOXC6, FZD3, TYRP1, TWIST1, MTHFR, CDH20, UNC5A, BARX1, SEMA6B, PDGFRA, TNC, SEMA3C, ACHE, JARID2, VCAN,
DSCAM, GAB1, RGCC, ADAMTS20, FZD10, NGFR, SELENOH, TPCN1, LBX1, HOXC8, TGFB2, DZIP1, MKS1, FUZ, UNC5C, EDN3, CHAT, KIF1B, L1CAM, MYCN, DISP1, EPHB2, SEMA3F, MTR, SEMA3B,
DBH, RPGRIP1L, NF1, DRAXIN, TAMALIN, NRG1, PTP4A2, CD177, PHACTR4, SLC2A4RG, PLXDC2, SULF1, PPP1R12A, PLXNA1, EPHA4, LRCH4, VANGL1, MTRR, THBS3, DCC, HECTD1, CDKL1, RARG, CDH11, ALX3,
CDH12, CHD7, GJA1, RBP1, KLHL31, EPHB1, MTHFD1, CDH8, CDON, DTX4, UNCX, HELT, SRY, CD44, BMPR1A, ZNF395, PHOX2B, PTCH2, SDHD, LMCD1, FOLR1, ARID5B, TCOF1, S100A4, BDNF,
SDHB, IGF1R, CDH9, BMP1, MYOG, TGFB3, NFASC, RBP7, SOX4, PI3, DLX6, TAGLN, FOXA1, KIF1A, MAFB, PDCL3, SPEG, ID2, NRP1, RASSF1, SDHC, TMEM127, COPA, HHIP, EFNB2,
METRN, POU3F2, HOXB7, OSR2, AVPR2, GLYCTK, NTN4, CECR2, GCGR, TULP3, LRATD2, GRHL3, SNAI2, FZD6, SCG2, TBX1, POLA1, TLX3, GDF1, SORCS2, FOLR2, NTNG1, PTK7, RAC3, RAC1,
WEE1, DSPP, SPAG6, NSMCE2, CRPPA, LAMB2, SORBS3, ST8SIA4, RBPJ, HOXB8, PRKAR1A, MTHFD1L, CBS, ADAM19, RBMS3, ENPP2, NEFL, TBX20, HES1, GPR161, BMPR1B, RICTOR, HOXD10, MIR186, LFNG,
WNT3, TRHR, CNTF, NPAT, STMN2, PGLS, CTNND1, CXCL12, RELN, ELSPBP1, CALCA, HAND1, SLC19A1, MARCKS, NRTN, KCNJ9, SNORD118, ADA2, KIF3A, RARS1, ZC3H6, FKBP8, SEC24B, ZP2, AP2B1,
TWIST2, NCAN, KDM4A, EDNRA, ST8SIA2, ARL6IP1, CLMP, ITPK1, ERBB3, OLIG1, NF2, ERBB4, KLHL29, EFNA2, FGF22, COBL, VGLL2, NFIC, GRHL2, SOX5, ZNHIT2, TCN2, TSPAN18, PTPRZ1, MEF2C,
BCHE, PNMT, ACAN, FZD7, PCDHB4, KDM6B, FOXN3, EDN1, NFIX, LRP2, USF2, TBC1D30, DLK1, SYNM, MCM8, PTF1A, MMP10, ECE1, TRIB1, ALX1, MAPK1, IFT172, FOXS1, ADGRA2, CTBP1,
BHMT2, TGFBR2, BRD2, FEV, SHMT1, BHMT, GCM2, DVL2, CRABP2, ALX4, FGF10, TBC1D32, SDHAF2, USF1, C2CD3, SEMA3D, DHFR, CASP3, PCGF1, ZNF558, FGFR4, RHOV, FOXR1, ADAMTS9, HOXB6,
VIPR2, ARL13B, CTNNB1, TMEM216, PCGF2, MYOCD, LBX2, ARTN, EIF2AK3, AMBRA1, MYF6, LHX9, OCA2, DVL3, VIP, CDKN2A, JAG1, DMRT3, ZCCHC24, IGF1, BMP5, FABP7, NEUROD2, FAM53A, HAPLN1,
RBP2, NAP1L2, HES5, MED13L, BTBD16, GNS, NSUN6, REEP4, ANKRD13A, DAG1, RUNX2, UNC119B, LINGO3, CDH4, SEMA4C, NPS, MYO1D, EXO1, NSUN3, NSUN4, PROM1, NEDD9, INSR, MAP4, PRDM13,
SEC24D, CUBN, PLXNA4, MSGN1, SIX2, NKX2-8, FRS3, RFX7, MPZ, SLC46A1, PTER, MRTFB, SDHA, FOS, PCMT1, PLXNB2, DICER1, TAGLN2, NSUN7, PTPRB, FOXF2, CC2D2A, PCDH18, NDUFB9, DUX4L4,
DUX4L9, MTSS1, KLF4, SHROOM4, TLX1, RBFOX3, IFT56, SMAD4, DKK2, RASA1, CNTFR, DRC5, SPATA6, ODAD4, TFAP2D, NEUROD4, PPP1R15A, HEY1, PDGFC, CYP26B1, RXYLT1, NNAT, SLC25A21, MLANA, MTHFS,
MYH11, RNASE2, NOTCH2NLA, WNT7A, NOTCH2, CGB7, FBLN1, IFT46, ALK, ARID3B, CGB5, INSRR, SLC24A5, SCRT2, TCTN2, GATA6, MYL10, IFT57, MESP1, NTRK3, DMBT1, SRF, WNT9A, SHOX2, GFRA1,
PSPN, CGB3, EGR2, CGB8, SOX14, CHAF1A, PRX, FOXN1, ASPH, CASZ1, SLC6A2, POU3F4, WDR43, GAS1, TBX10, PROKR1, BARX2, NELL2, TAC1, LRRTM4, RXRG, HOXD9, TCP10L2, TBC1D7, GDF7,
CTNNA2, SESTD1, MAP1LC3B2, MKX, ARMCX3, ELP1, TNFSF10, FOXC2, NTNG2, DPH5, SNAI1, CNN1, CRIP2, PRR11, PRDM10, MAU2, GPC6, PLXDC1, CPNE4, PROK1, TSLIG1, VEGFB, FREM2, CEND1, SRRM1,
NR1D2, ZFPM2, TGIF2, DDX19B, GPC5, KERA, PRKACB, TRIM11, LMO1, RHOA, PTP4A3, SEC23IP, THSD7A, RASSF7, NTF4, TMEM67, RASSF9, DAB2, PLXND1, LINGO2, NPHP4, SEMA6A, CHGB, DENND1A, NKX2-5,
PMP22, EDN2, EFNA5, TCP10L3, SLC17A5, SEC24A, SEC24C, NUP50P1, ETV4, ALCAM, TMEM100, PRSS12, DCXR, MICAL3, RAD54L2, HOXD11, B9D2, NPY, AJUBA, RIT2, ST18, ARVCF, NUP50, RNF2, SPRY1,
CDX2, BBS7, KCTD13, ITGA5, DTNB, PRKACA, PHC1, WFIKKN1, SHMT2, DYNC2LI1, VIPR1, FOLH1, CD320, ATP11C, MLLT11, FOXN4, AKT1, LIFR, GNG3, UXS1, HRAS, RASSF8, MAP1B, HACL1, NLRP10,
KCP, PARD3, PARD6A, IDE, PTPRM, BTRC, CNTN6, KCTD10, DGCR6, PCOLCE2, ZBTB35, NTRK1, DSCC1, ANXA4, MAP2, EFNA4, MIR185, DDX54, FRAS1, PAFAH1B1, PCDH1, KIF3B, TRPM6, KIT, ADD3,
SLC45A2, MCAM, SF3B1, FGF17, CTBP2, B9D1, SLC25A32, ANXA11, LEO1, PTPRU, HDAC9, NAT1, RHOU, DOC2A, VPS54, CCDC88C, TRIM61, ATP1A2, NCK1, TDG, ERN1, LRRTM3, FHIT, CRKL, RTF1,
INTU, NKX2-6, PLCB3, TCN1, CNTN5, LIX1, IPMK, FOLR3, TCF7, SSX2B, HES7, PAPPA, INS, AEBP2, FERMT1, ARHGAP19, ANXA1, HACD1, FERMT3, IGSF8, IER5, TNIP1, CRISPLD2, NEFH, STC1,
EPB41L4A, ZNF467, SLC25A19, PPM1E, SCIN, MEN1, RASSF10, TGS1, SMAD3, BAZ1B, POMT1, DDX11L8, H3-7, FUT4, JUN, COL5A3, FOXN2, RASGEF1A, DNTT, H3-3B, H3-3A, RCC2, CRIPTO, MBP, FSTL1,
AEBP1, CLASP1, B3GNT7, RRS1, CFHR1, COL8A2, EGLN3, DUX4L8, SAMD8, PIDD1, IFT52, PALD1, PBX1, RP2, DGKH, STX17, ZNF74, FZD4, SRC, TLE5, TYMS, INHBB, SATB2, EPHB6, XRCC6,
FOXA3, LYST, CFDP1, LAMC1, NSUN5, ADD2, LRRTM2, ADAM10, ATXN10, TRDMT1, DCX, STAG1, INVS, PCDH15, ATF4, HSPB8, SRPRB, LAMA5, HOXD13, CNP, OLFM3, MMP2, ATP1A4, PCNA, SLC22A17,
HOXA9, HPS1, MAPK9, NELFB, RPL30, ERBB2, ALDH1L1, CDH18, IZUMO1R, SPARC, ALPP, KAZN, HIF1A, LRRTM1, ZFP36L1, PLAGL1, ADAMTS14, USP33, KIF3C, CACTIN, NAT2, NKX6-3, MYH2, URGCP, GGH,
OPN4, RORA, CTR9, MYH6, RECK, TIMP3, TTBK2, EDIL3, PAFAH1B2, ENPP1, STIP1, EPHB4, STAM2, CEP290, PELI1, ECE2, SP7, EP300, ALPG, THY1, ALPL, SEBOX, CASP8, RNPS1, ELN,
CRB1, SEMA3G, CD34, RFX2, PTPN11, LMNB1, SYT1, TFE3, PPM1G, ISL2, PCBD1, PDGFRB, FLRT2, WTAP, NR2F2, LYAR, IFT88, PTN, WDR20, DTNA, HTR6, ATF3, FADD, CITED4, WIF1,
VEGFA, EZH2, RNF139, SLC71A1, SIN3A, HDAC1, KDM6A, NUSAP1, INA, MTHFD2, TUBB, PSMD13, PLP1, LZTS2, EPHA2, SYNJ2BP, BMI1, HOOK1, OLFM2, TGFBR1, FCGR1BP, GABARAPL2, MAX, GTF2I, ITGA4,
GSC2, SC5D, MIR22, KCNE5, MSI1, MTOR, RFX4, IGFBP2, TXN2, SDC3, GPC2, SSR1, BLOC1S2, EIF2S1, LGI4, CDH15, FTL, CDH13, HSBP1, LRIG1, TRH, NMI, IER2, DDX11, DDX39A,
BHLHE22, GADD45B, PRKDC, GRB2, KIF7, FTH1, PDGFB, RXRA, VGLL3, SPAST, TSPAN3, CARM1, CALB2, HOXA6, FICD, NAP1L4, NAP1L1, COL11A1, NR3C1, MYL1, PRDM5, NR1D1, PDCD11, DNMT3B, CNIH2,
AKAP12, NUCKS1, PCDH12, IRF6, CORIN, ISM1, SEC23A, CCT3, ELK1, CDKN1C, MAP3K4, PACS1, PTGDS, NPAS1, TCF7L2, RUNX1, CCN3, TWSG1, PMEL, MAGOH, CHRFAM7A, DOCK4, LTBP2, SSBP2, MED13,
PTPN3, KIF11, LUM, FBLN2, PRKCA, CNN2, PCOLCE, FOXP4, ACTB, ARL3, NPAS3, SALL2, NR2F1, PLXNB1, OSR1, PNN, NCKAP1, VCL, THBS4, SLC2A11, MXD1, MANEAL, FYN, NOTCH4, LMO4,
DLX2, MAP3K7, FGF19, ARHGAP35, CCND1, RAB34, MYL3, AMBN, NSUN2, CAPRIN2, SMAD9, HNRNPA3, CORO1C, ATOH1, WNT10B, LHX6, MAGOHB, CRB2, CDK4, PEMT, CDH10, REEP1, RB1, ACTG1, GADD45A,
METTL13, KDM2B, SYN1, MET, PTBP3, BCL2, UCP2, S100B, IP6K2, SOD2, SCX, MEGF6, FGF6, CCNG1, DACT2, EGFR, LAP3, PDPN, PKHD1, TSR1, BCL2L1, FBN2, GPR85, SMC2, DDIT3,
KIR2DL3, FTO, UXT, FBLN5, FEZ1, CDKN2D, MMP13, CHST15, GLIS2, CDKN2C, YAP1, BANF1
